# dynactin complex

Organism: Sus scrofa
Source: Gene Ontology annotations
Aspect: cellular component
Evidence codes: IBA biological aspect of ancestor; IEA electronic annotation; IPI physical interaction

A 20S multiprotein assembly of total mass about 1.2 MDa that activates dynein-based activity in vivo. A large structural component of the complex is an actin-like 40 nm filament composed of actin-related protein, to which other components attach.

Genes annotated directly (12):
- DCTN5 (dynactin subunit 5): part of, IPI PMID:33734450; IBA
- CAPZA1 (capping actin protein of muscle Z-line subunit alpha 1): part of, IPI PMID:33734450
- DCTN6 (dynactin subunit 6): part of, IPI PMID:33734450; IEA; IBA
- ACTR1B (actin related protein 1B): part of, IBA
- DCTN2 (dynactin subunit 2): part of, IPI PMID:33734450; IEA; IBA
- ACTR10 (actin related protein 10): part of, IPI PMID:33734450; IBA
- ACTB (actin beta): part of, IPI PMID:33734450
- DCTN3 (dynactin subunit 3): part of, IPI PMID:33734450; IEA; IBA
- ACTR1A (actin related protein 1A): part of, IPI PMID:33734450; IBA
- DCTN1 (dynactin subunit 1): part of, IPI PMID:33734450
- DCTN4 (dynactin subunit 4): part of, IPI PMID:33734450; IEA; IBA
- CAPZB (capping actin protein of muscle Z-line subunit beta): part of, IPI PMID:33734450

Identifier: GO:0005869
Parent terms: is a microtubule associated complex; part of actin cytoskeleton
